Organism: Schizosaccharomyces pombe
Source: PomBase single-locus phenotype annotations

Genes whose perturbation gives this phenotype (1):
- adf1 (cofilin): adf1-M3 (amino_acid_mutation, Not assayed or wild type, microscopy) PMID:34613787

Phenotype: increased rate of protein localization to actomyosin contractile ring
A cell phenotype observed in the vegetative growth phase of the life cycle in which the rate, or speed, localization of a protein to the actomyosin contractile ring is increased.
Identifier: FYPO:0007899
Synonyms: increased rate of protein localisation to actomyosin contractile ring; increased rate of protein localization to actomyosin contractile ring during vegetative growth; increased rate of protein localization to actomyosin contractile ring involved in mitotic cytokinesis; increased rate of protein localization to cytokinetic contractile ring; increased rate of protein localization to mitotic contractile ring
Parent terms: is a abnormal protein localization to actomyosin contractile ring
